Organism: Homo sapiens
Source: Rat Genome Database disease ontology annotations
Evidence codes: IAGP association of genotype and phenotype

Genes annotated directly (1):
- UFM1 (ubiquitin fold modifier 1): IAGP from ClinVar; IAGP from OMIM; IAGP from ClinVar PMID:25741868; 1 more

Disease: hypomyelinating leukodystrophy 14
A hypomyelinating leukodystrophy that is characterized by hypotonia, almost complete lack of motor or cognitive skills, and absent language development and that has material basis in homozygous mutation in the UFM1 gene on chromosome 13q13.
Identifier: DOID:0080296
Synonyms: HLD14; UFM1-RELATED CONDITION
Parent terms: is a autosomal recessive disease; is a hypomyelinating leukodystrophy
